JMJD1C (jumonji domain containing 1C) (part 1 of 3)
Homo sapiens, TFLink, small- and large-scale evidence

Targets (10334):
TOR1AIP2, KIAA2013, SOHLH2, GHR, RAB7B, STARD4, KBTBD6, MS4A3, CSDE1, LRGUK, KCTD7, ATP5F1A, SLC35F5, SKP1, NADSYN1, NADK, MRPL18, CCDC33, CCDC38, ZNF485, GABPB2, NIPSNAP2, NUDCD1, NDUFS3, ATP5F1C,
CHST14, FAM221A, C17orf75, GRIFIN, INKA2, ULK3, ACHE, WFDC10B, ADCY7, ARB2A, SLX4IP, IGF2R, HAPLN1, ATP5PF, SURF2, RAN, AGFG2, OXTR, EHMT1, TOMM40, RSBN1L, KDM4D, INPP5F, PPP1R12C, SPG11,
PLA2G12A, FAAP100, RFT1, B4GALT4, ALG3, MYL6B, PSMD9, TRMT11, MAOA, SEC22A, C2orf69, SYNJ2, RRM1, GET1, ZFAT, TICAM2, KLHDC8B, TCTA, NFATC3, DPH2, MFN2, SPOCK2, CHCHD7, STIMATE-MUSTN1, DRG2,
FXYD2, SPECC1L, CFAP52, RPL36A-HNRNPH2, RHCE, ZNF107, ADORA3, WDHD1, ABTB1, PDS5B, FCRL6, RPS8, HAT1, POLR1D, PPHLN1, NOP53, B3GAT3, OR10G6, ATP5F1E, DNTTIP1, MLXIP, BCL11B, HOMEZ, TIGD6, PPIL3,
ALDH3B1, PPP1R26, SNX20, VPS13A, CDH22, TMEM164, C1QA, METAP1, ENPP3, TMEM268, ORAI2, BCAN, ETF1, TMEM126A, STK17A, BCDIN3D, ZC3HC1, MNAT1, FNDC3A, ARMC1, TYSND1, SKIL, XKRX, ANO8, TBC1D20,
PNO1, RPTOR, KLHL7, GRPEL2, CTC1, LSS, LEMD3, HNRNPK, RAB6A, SSPOP, VAV1, STX12, GMFB, DGKQ, APBA3, HIF1A, CD84, H3C1, ITK, MAPK1IP1L, RGL3, ZNF25, MGLL, NARS2, CNRIP1,
ADD2, MISFA, SDHC, MFSD2B, BAK1, CDC25C, CRAT, ZC3HAV1L, HSPA8, ZFPM2, PIERCE2, ANKH, DPP7, MIP, TRPM5, TIMP1, CYB561, ASB3, SENP3, MED28, C1R, TNFAIP1, N4BP3, MTRF1, EIF4B,
IFI30, FMC1, HIPK1, SPOUT1, ZNF335, GAR1, ALG8, PRDX2, MRPL27, ACOT4, TAF2, TRMT1L, CSTA, KCNJ11, RNF43, ALDH16A1, ANAPC5, HIGD2B, EXOG, DDRGK1, S100B, SRPRA, STN1, CCNT1, ELAC1,
COPA, FBXL5, POFUT2, RGCC, EIF4EBP1, RNF220, MRPS6, SLC31A1, FHOD1, SH2D4B, IL13RA1, POLM, MANEA, APOBEC3D, SLFNL1, INPP5K, PSMC6, PDIA5, DNAJB5, N4BP2, MPL, ATG5, MRPL47, HADHA, CMC4,
DFFA, ZNF460, NFKB2, RABAC1, DUSP16, MTARC1, UACA, NVL, SMIM19, EZH2, ETHE1, AHNAK, ZNF383, MBD3L1, LMNA, ATXN10, POP5, PRPF18, ADAMTS9, VAMP5, ACER2, CNDP2, CDK11B, USP50, CCZ1,
RPL7, ZNF8, ARGLU1, TRAP1, OSBPL3, IPO13, CASK, ADAMTS14, KCNQ5, WDR45B, MMS19, ZNF284, CCDC163, ATP13A4, HPS3, FSCN1, MADCAM1, WDR86, XXYLT1, GSTCD, CFLAR, ZCCHC3, TUSC2, SBNO1, SMIM33,
PSRC1, MRPL30, NKTR, PRELID2, TPM2, PGAM2, CGRRF1, ART4, MAN1A2, STRIP1, MS4A5, ATP5MK, PPP4R1, RECQL, ZBTB2, GMIP, BAHCC1, P3H4, HYCC1, SMIM10, ARL2, CXXC1, CD52, RFXANK, STARD13,
MIER2, PSMC2, TAPT1, ARHGAP21, TSC22D3, CCER2, ERG28, GMPR, SNX2, SLAMF6, RNF151, NCOA6, ALAD, SAMTOR, FAM171A2, ZNF45, LIPA, HRH2, ASH2L, NPIPB2, RNF123, APBA1, TMEM78, ZNF566, ATP5MC1,
TIFA, SLC9C2, ZNF75A, TMEM170B, CCNA2, NDUFB5, RCC1, SEC31A, SCG2, MRPL11, TBC1D4, COMMD1, PRTFDC1, TSPYL1, CCDC77, SLC25A19, MUC1, RGP1, SLC9A9, CCDC66, RPS3, HIPK2, ZNF182, PTGR2, SLC25A3,
TMUB1, KLHL23, PHTF2, MRPL55, CEMP1, BRF2, ERP29, DBI, OSM, ZNF780B, MVP, HSPB1, DARS1, BCKDHB, CLIC4, DLG2, AURKB, EHHADH, POLR2D, CD300LB, ADD1, OR7G3, NUGGC, TTYH2, ZNF766,
SH3BGR, AP2S1, IGFLR1, CEBPA, SLC32A1, PIK3C3, TSPAN15, RAB5IF, TDRD3, MSL2, DNAI7, DERPC, PSME3, RGS16, RAB3GAP2, YAF2, RFFL, NOC3L, ADGRF3, USP30, ADCY4, COQ4, ARID1B, MORF4L2, SAE1,
TTLL11, NHP2, QRICH1, CNNM2, SIM2, ZNF792, MRPS18C, CCN3, ATP6V1D, RNASE7, AANAT, ANKRD62, SAXO1, TPX2, ANKHD1-EIF4EBP3, CEP97, XPR1, CORO1C, CIMIP4, PIGL, KNOP1, KIDINS220, PARP2, APRT, NME6,
RPAP3, IRF2BPL, NAE1, PIGQ, SC5D, SLC22A16, ATXN1L, MUSTN1, RAB18, ITSN2, ANGPTL6, FBXO47, EMP2, PTK6, UBE2F-SCLY, NFE2, HEPN1, FBXL19, SFMBT1, PRKD2, FUT6, ATP5F1D, GPR35, TEX2, AP4M1,
HEBP2, RASL10B, SORBS1, WDR59, C1orf56, CD22, WARS2, ADSL, DHDDS, ODR4, MCL1, USP10, NXT1, ZNF721, AP3M2, CD14, USP45, RPUSD1, RTP3, SLC9A4, NPDC1, CITED4, PROB1, COPS2, PPIL6,
SHC3, NAAA, LMNB2, BCL2, TIAL1, HEPH, PDE4B, SDHAF2, KIF5B, FYRD1, OXSR1, TXNDC17, TBL1X, FLVCR1, NT5DC1, CPLANE2, CYB5B, DNAJC13, UBTF, CCL2, ARF6, ZGRF1, SP140L, TSN, NIT2,
CDC37, S100A14, C11orf96, LCMT2, ARHGDIB, RAB2A, YWHAH, SNX15, SDAD1, KDF1, LETM1, SLC2A13, TRPM7, GTF3C4, PML, ATPSCKMT, ARHGAP18, ZNF615, RAF1, RPAP1, HNRNPA0, TREML2, HACD3, PPP5D1P, CHMP3,
OTULIN, SUCLG2, WDSUB1, EIF4E, NUP43, XK, SMYD5, TBX18, CDKL5, TPPP3, NAA35, CABYR, SLC9A7, ZNF473, MYOM3, NMT2, ROCK1, TMEM102, CYB561D2, MAP1LC3B2, MAK16, MAB21L3, NR3C2, TREM2, MTF2,
TLNRD1, PRIMPOL, SLC35E2A, POLR3H, SMIM7, USF1, H2BC21, CNR2, BAIAP2, SCTR, POMGNT2, MTCH2, DCAF8, SPATA24, EIF2B2, SPHK2, CTU1, ZNF304, FAT4, TNFRSF10A, ASRGL1, STAT3, PCDH1, TMEM167B, ADORA2A,
RPUSD3, NCAM1, CD72, OLIG2, RND2, MAPRE3, GOLGA3, RHOB, PLA2G2C, PPP1R13L, CNNM3, LLGL2, BOD1L1, RBM41, ANKRD26, TLE3, MNS1, DTD1, SS18L1, TAPBPL, GID4, TENT5C, GTF2H3, PFDN2, KCTD2,
MED19, ALG6, CASTOR3P, CSNK1G3, TRIM22, KIF21B, TCTN2, GMPPA, FLAD1, RCOR2, ZNF329, SLC5A3, IRF9, TMEM45A, TCEA2, CHAMP1, CDK4, RHPN1, GDNF, LONRF3, RPS4X, ICAM2, SLAIN2, SOBP, NBR1,
GOSR2, CYB5R3, FBXO48, LZTS3, ATP6V0E1, IFTAP, ELMO1, ANXA1, LCTL, RPGR, GPR33, INTS9, TLR2, IFNGR1, DRC11L, MRPL21, NPRL3, TSHZ3, NDST3, DPH3, SNN, AFG2A, RRP15, DAAM1, TRPC4AP,
DLG4, SMIM20, RABEP1, ST20, POC1B, MAPK8IP3, KTI12, SZRD1, FCHSD2, AAGAB, TYW3, ANKRD13A, SMC3, GAD1, DNAJC25, MZT2A, EPM2A, ENDOG, TINCR, SLX4, ZNF449, SBF2, CAMK2A, TMEM131L, AGXT,
MMP9, PPY, RBBP9, ACTL8, RGS2, POU4F2, CSNK1E, CIAPIN1, RCOR1, ELMOD3, TMEM147, BMPR2, MRAS, PPM1L, MYLIP, PMPCA, UVSSA, SETD6, FAM168A, PCGF6, LRR1, MINPP1, RBBP7, GTSE1, USP6NL,
RPL36A, SH3BGRL3, RAP2B, HIKESHI, IMP4, GLIPR2, FKBP1A, POMT2, TGM6, CFAP97, PIK3C2B, RMDN1, CHM, KIAA0232, SRRT, RAD9A, BTF3, PHF2, NDEL1, RCAN1, GTF2A2, FOSB, AHCYL1, GOLIM4, ANKRD13B,
RGS5, MYO10, TBC1D16, CPSF4, PDP2, RSL24D1, GOLGA1, MRPL17, ABCC5, ATL1, NKX6-3, FUBP1, AFG1L, ATAD2, UPF1, CPSF4L, MYO1G, BBLN, BLTP3A, RAPGEF3, SLC30A6, ZNF133, AARS1, GOLGB1, SPRED1,
ANKRD18B, NAA16, ACOT9, CMKLR2, WIPI1, NEK4, DHRS13, IGLV3-19, TUSC1, CFAP298-TCP10L, SAPCD2, UHRF1, CKS2, KCTD4, HM13, NEK1, NSFL1C, ARRDC2, EXTL2, PHIP, ZBP1, STAG1, STX16-NPEPL1, TOMM7, RBM17,
DYNC2I2, ICAM3, WDR76, LRSAM1, CAMK2B, CACTIN, ZMYM4, LIN9, TMEM60, TRIM24, NSMCE4A, CDK3, ENOX2, ZNF879, EIF2B3, NDUFAF8, BAP1, PIK3CB, ANXA6, OC90, EFNA4, TMEM266, UNC50, SLC29A1, POGLUT3,
CRYBG1, NHEJ1, SPAST, OBI1, CEACAM7, RHBDL1, CHMP2B, BFSP1, TOB2, LRCH4, PLCD3, CASP3, ACOX2, LBX2, FGF11, VRK3, ZNF524, CPEB3, LOC102723971, GSTO2, TSNAXIP1, RTKN2, MSANTD2, IGLV3-9, ZNF564,
CNOT6, SLC33A2, RAB11FIP1, COL23A1, AMDHD2, LRRC8B, VDAC1, YWHAZ, VPS41, MTX1, PLGRKT, HYCC2, RIMS2, TXNL1, PIK3R4, ZDHHC8, HSCB, IVNS1ABP, YTHDF2, IMPACT, ANKS1A, LOC645967, UBL7, CEP85L, PDE5A,
LMAN2L, CRNKL1, IGFBP4, PPFIBP2, ZYX, ECM2, PRRC2B, PPIP5K2, ZNF266, LAMTOR3, ZNF691, GINS4, NKAP, RIT1, PPP1R21, CDH2, ALKBH1, ZNF77, AQP5, SLC39A13, AQP6, TMCO1, PDCD4, YLPM1, SERF2,
NCEH1, TSACC, SIRT2, LIN54, MSTO1, CHSY3, RRAGC, PPP6R2, MIX23, RPGRIP1L, COMMD2, NUP214, CHD2, MED27, CD1D, TMEM87B, KPNB1, RAD52, EEF1AKMT1, CACNA1F, ATRX, TRIM28, VWCE, WRAP53, SLC1A3,
FAM24B, HPX, ADAM28, ARPC1A, ARL6, NKD1, ZNF367, CD79A, DPY19L4, ADRB3, LHX3, CD38, NRIP1, NEK10, SLC8A2, SH3BGRL, ZNRF1, RPL17-C18orf32, JRK, HEPACAM2, OR9A4, STAP2, ERCC1, TRIM9, TRABD,
ETNK1, KIF2A, ATP2B4, RNF166, ZNF205, DMTF1, EDN3, LAMTOR2, SKIC8, TMEM154, MS4A14, TRMT2A, LAMB2, LEFTY1, TOE1, XPO7, SBNO2, WARS1, PSMB5, ADAM17, TSTD1, POLR2M, CEP63, CHPF, AIFM2,
SDHAF4, REEP5, STRN3, SMG7, SETD9, AKT2, CCL20, TGM5, TMPO, POLR3GL, MOSPD2, KCNE1, TLE4, COMMD7, RAD9B, GPR62, PITPNM2, TXNDC16, CEP44, HECTD4, KIF26B, SOD1, YDJC, OCIAD2, DDIT3,
PLXNB1, GVQW3, PCDHB8, HNRNPUL2-BSCL2, MYBPH, BCL7C, WNT11, ATG4A, PSD3, ZNF529, SETX, CHMP1B, DCLRE1A, TMCO4, ATP5IF1, TIMM17A, BICRA, TRIM65, PRRT2, PPWD1, IQGAP2, TFCP2L1, IRF2, PSPH, SCNM1,
RGS19, UBE2Q1, HP, TPRKB, F12, NEK5, HASPIN, ZNF511, CACNB4, ERLIN2, RMI1, WDR74, FOXRED1, MAGEH1, SACM1L, IL17RD, RAPGEF1, ATG7, DSCAML1, CIAO2A, C16orf46, SLC49A4, RSPH3, HSPB6, PET100,
PARD6B, RNF138, HOXA7, MAIP1, SMNDC1, NAA80, KHDRBS1, UBE2J2, SYT12, ITGA2B, UTP18, TMEM38A, RAB44, RNF181, YJU2, IQCH, SPAG7, TSEN2, MBD6, MTNAP1, TBC1D9B, SON, RICTOR, SPAG1, P2RY1,
SFSWAP, BUB1B, CYB561A3, PTGES3, SDHAF3, PIM1, SPAG9, COCH, STUM, STAT2, TNFRSF18, RAB42, TRIM47, NDUFA12, B4GALT1, WASL, ULBP1, RNF135, WDR25, RPP30, PEA15, NXF1, ENKD1, UBE2H, NFKB1,
BORCS8, ZNF16, SGTB, CDNF, NDUFA11, INPP5B, DCAF6, CTR9, ANKRD37, CPTP, PDSS2, ARID5A, TPGS2, TET2, ATF5, ARID4A, NIPSNAP3A, MARVELD1, ACYP2, ZC3H13, POU2F2, RAB5B, PCK2, MRTFA, TFDP1,
GREB1, POLR3A, EMC7, POLL, AMPD2, MR1, ACYP1, SLIRP-OT1, MT1X, NELFB, ZNF12, MIA2, FDX2, TAF12, KRTAP10-11, CPPED1, POMT1, WNK1, BCORL1, FAM204A, SNW1, ATP6V0D1, SLC35D3, UPP1, USP27X,
ZW10, ZSWIM5, IFT20, DYNLRB2, STIM2, BLNK, KCTD11, ILF2, ZBTB4, NAA40, MAN1B1, CCDC68, HAGH, SMIM35, PRICKLE4, SLC23A3, CMTM8, DNAJC24, IGLJ5, LARP1B, CHRDL1, LYN, CBLN3, SPATA33, PLSCR3,
FAM76A, PCDH8, SMAP2, KCNK12, ZNF195, ATAD3B, TOMM70, ISCU, DPP9, CCNJL, LMF2, PER3, YIPF5, CYSLTR1, CDAN1, ERGIC2, PCDHGA12, MOSPD3, WDR31, METTL25B, MEIS1, CUL3, NAA15, MBNL1, RNF214,
NSDHL, JMJD4, STOML1, NEK2, ASAP1, ZNF644, DDX3X, ZBTB25, CCDC134, NUP37, IDH3G, RPL35, PTPRCAP, SPATA32, ZNF780A, JARID2, KHDC1, ALDH6A1, FAIM, GCC1, MYBBP1A, PLK2, ZMYM6, BAZ1B, GPATCH2,
ZSWIM3, HNRNPU, SAMD4A, MBP, TMEM141, LIMA1, FAM222A, CA8, OSBPL9, TLCD4, PIH1D1, TLN1, RAI1, SEPHS2, GET4, C12orf60, UTP14A, BMP1, E2F8, ARL13B, CLEC4G, CDK2AP1, C5orf47, NR4A1, DCP1B,
SARNP, FOXO1, CHORDC1, OR13G1, KRABD2, IFIT3, TMEM106C, CENPK, STK32C, ZNF175, GPR156, VPS28, ELOC, ARL2BP, ANKIB1, TMEM185A, NUDT13, DEDD, ZNF174, CDPF1, TANC1, ISY1, RHEX, GALT, CFAP206,
PCCB, PDZD7, SRSF8, SPPL2B, PHF14, CDCA8, PNRC1, WDR20, PRPF4, EEF1AKMT2, GFI1, RRP8, FAM193A, NKRF, C10orf143, ZNF655, CCDC186, PTK2B, NR1D2, CACNA1S, TAF9B, SDC1, OXSM, ZNF19, DNAJB11,
NDRG3, PRF1, ZCRB1, LOC112694756, INTS11, PYM1, NHSL1, IPO4, NEUROG3, PAFAH2, MECR, TRAK2, CERS2, MYDGF, CERK, RAB3D, GATD1, LTAP1, PRDM2, BACH2, TSPAN16, L3HYPDH, RPS15, SLC4A7, ITPRIPL2,
CYREN, MED25, CYB5A, PAICS, HSD17B4, KLRG1, F3, RPL38, FBXO3, ZNF202, MVB12A, HTRA4, FNDC5, TBC1D31, CCNK, IDNK, EFNA3, THAP8, TET1, NICOL1, RABEP2, CARNMT1, PRKACB, FAM193B, HOMER3,
SPC24, C7orf25, MCM2, ALKBH4, SQSTM1, NADK2, REX1BD, GPN1, BEX1, LATS2, COA6, TM4SF4, ZNF490, PAOX, FAU, ZNF513, ALG10, HMX3, MAP1S, CCDC32, TBX6, TM9SF4, SORL1, SCO2, DYSF,
CXorf58, TCP1, HILPDA, BOP1, ZNF81, JUP, BUD13, PTAR1, NME4, ZNF136, RPL29, ZNF254, LAMC1, TNFAIP8, MPPE1, MZT1, CTNNA3, PRMT3, MINK1, MRPS30, LMBR1L, TMEM184B, RBM48, TLR7, KPNA1,
OPA1, AOAH, LRG1, BTBD10, ZFAND2A, CCNI, BEST1, UFL1, ATP5MF, AMZ2, JAGN1, VMP1, KDM6B, PPIG, DGKZ, PELI2, C19orf44, WASF1, RPF1, USP38, ZNF34, MOB3B, CEMIP, ATP5PD, TNRC6C,
IKBIP, ZAR1L, VEZT, TMEM235, PABPC1, KIF14, PLEKHM3, PADI4, ARL11, FCHO2, ZC3H7A, SHLD2, SDC3, APLP1, LHX2, OGFR, TGFB3, ZNF350, VIM, UBAP1, AP3M1, OSBPL7, XRCC6, ZBTB33, RNF213,
SMC4, GEN1, ZNF514, ASXL1, P2RY12, IRS1, KAT6A, TWNK, YBX1, COMMD10, MAML2, DDX54, TRIR, DNAJC17, PIK3AP1, SLC25A53, ANTKMT, SHLD1, TFCP2, CENPB, COG1, INO80D, ZBTB5, OAS3, ZNF426,
CLCNKA, MYH9, ARSB, CMTM7, DNAAF8, CD63, PPP2CA, NR4A2, IDH3B, FN3K, MRPL16, SLC1A5, FRMD8, PLEKHB2, FGF9, TPRG1L, BCAP31, DDIAS, YIPF7, PSMB7, RSPRY1, RAET1G, TLN2, MARK4, AKAP11,
NR2F6, NEDD8, TNR, NUP42, CNOT8, CCND3, MIIP, SMARCA2, CIB1, CYBA, NMT1, SMIM14, ZCCHC24, HAUS6, TRAPPC2L, ZBTB8A, RANBP6, JAML, GORAB, DNAJC27, SLC7A6OS, TEX9, HSPA13, MCM10, ARF5,
MGST3, FBXO43, GPLD1, MTERF1, PORCN, CEP89, ZNF569, VENTX, CCN1, NARS1, KMO, DZANK1, UPF3A, CCNL2, MYD88, C18orf21, DNAJC25-GNG10, GNB1L, WDR3, ARHGAP5, IL40, ATP13A2, RBBP4, ATP6V1B2, LZTS2,
PAN2, TMEM168, MRPS23, SIGLEC12, ELAC2, VASP, PGBD2, GAB2, TRIAP1, LEPR, REL, PMM1, CACNA1G, ZNF785, CIDEB, ZNF213, APPBP2, LRRC23, APPL2, ATXN7L3B, ACTMAP, GRB10, TMSB4X, ORC2, AIDA,
TMEM167A, CENPC, C3orf38, STYK1, AURKA, PSMC1, GANC, PAK1IP1, SLC25A40, TTC1, ENO3, TGFBR3L, TNFAIP2, CCDC149, COXFA4, NUDT16L1, GABPB1, CD200R1L, PGPEP1, TMEM198, MMP1, SLC9B1, RUBCN, MS4A4A, NDOR1,
TENT5A, DPAGT1, WASHC2C, SLC25A10, IRF3, LCP1, PTBP3, GALNT3, ZBTB43, TMA16, DMBT1, ACAD8, CRY2, BLOC1S3, ENTPD6, RRP1B, MTARC2, COLQ, VAV3, EBI3, FSD1, CCDC69, SMARCA4, SET, MED22,
DNAJC10, NET1, NLK, ING5, MCM3, LRRC42, ZNF823, MUL1, POGLUT1, LCOR, RRAGA, ULK4, PIK3R3, ZNF441, PLEK2, SNRPB2, RFX8, HMGXB4, POFUT3, BUD23, AGPAT4, WDR48, ILK, BIN2, RPS19BP1,
POLR3D, TSGA10, PRRG1, NR3C1, GMCL1, HPDL, SENP5, HEPHL1, SPIN2B, PSMA5, LIMS1, KDM4B, NDRG1, TRIP10, NPHP3, HSF1, RMND1, CENPP, PIGK, NKAIN4, NCOA3, DDX59, FBF1, ZNF653, SOCS3,
RRP1, CAGE1, IFI16, LTA4H, CENPU, UBE2N, ATM, NPW, SBK3, MACROD1, BRCA2, IER5L, CAPRIN1, NRDC, PIK3C2A, CCDC3, ANAPC13, CLEC16A, RIN2, UGDH, CHSY1, ZNF326, FXR2, HAUS5, PLCG2,
ZNF117, SLMAP, CBFA2T3, SRSF2, CFAP58, ACTR2, GNPAT, KRAS, PRSS12, UBXN7, OR10J3, ZNF555, ADHFE1, CCDC140, PHGDH, PLEKHO2, ZNF337, NQO1, CCDC93, DMGDH, FCRL4, SLC38A6, CCDC97, USP16, DNAJC19,
PRRG2, TMEM97, MSH2, TMEM8B, INVS, NUDT7, LSM10, RBKS, COX15, GOLGA7B, TMEM128, NDUFAF7, GAMT, SLFN12L, RUFY1, ROM1, FLNB, GRPR, SELPLG, EVC2, UPP2, SIRPA, ZNF33A, MPHOSPH10, RCVRN,
SELENOW, BCR, RILPL1, PFN4, CRK, ERCC3, SCO1, GUK1, COPS7B, MLKL, SUCO, FBXO46, NAA20, HEXA, RHEBL1, ATP7B, C22orf15, TRIP12, BRD3OS, FAM50B, PMS2, SERPINB9, HSPA9, AKR1A1, KCNK17,
TBC1D22B, EP400, KLHL27, GGCT, SEC22B, HYI, ZSCAN12, HIRA, SLC16A7, PRG2, SLC12A9, PSMD14, ST3GAL2, SLC5A4, IZUMO4, HGS, COPE, FAM3C, FAM8A1, PARD3, PLP2, HNRNPA2B1, BCL11A, EPS15L1, SUCNR1,
RHBDD3, FAM220A, TRMT5, ZFYVE16, CCNC, GAPT, ODAD4, GATA2, RAD51B, RPLP1, HELQ, GOLT1B, DDX21, LPAR5, CATSPERD, CENPM, THAP7, TGFBR1, NCOR2, INTS13, WRN, PGP, HMGN3, MROH1, GDPD5,
KPNA5, SKIDA1, ZNF197, ZNF20, SF3A2, CDIP1, CCDC18, VPS72, CTSG, H2BC14, TMEM116, NDUFS8, SNAPIN, CALM2, RIGI, ZNF138, PKMYT1, TMEM91, COX6A1, FMO5, HOXC5, THRAP3, KDM2B, SLC9A8, SLC14A2,
HERC4, SMIM13, BECN1, ADAMTS5, TNFSF9, CCDC6, ZSCAN18, MVB12B, POLR2L, SSRP1, DEPDC1, TIMM44, FRAT1, CCDC51, LCE3A, CPT2, C9orf85, ABCD4, ZBTB10, ABL1, SULT6B1, HP1BP3, CDK8, DBF4, PGBD4,
SFTPA1, CAMK1D, WAS, BNIP3, NRP2, MAX, TWIST2, H2AC12, SLC2A1, ZSWIM4, DNM2, AP3D1, THAP5, SLC37A2, CATSPERG, CYTL1, G2E3, FUT7, SNX18, IFT88, CFAP418, KLHDC10, SPTBN4, CCL21, FCMR,
NHLRC3, TUT1, AKAP7, ZNF256, A2M, TMEM62, PGBD1, CNKSR3, STAP1, PEF1, FOXRED2, UQCRC2, KPTN, TFRC, NACC2, NAA25, USP32, TTC9C, SAMD4B, BHMT2, CD68, ATP1A1, SPIRE2, MPG, EBNA1BP2,
LIX1L, CAPZA1, PSMD8, SETD1B, CHMP5, CSGALNACT2, AHI1, RBM5, GNPTG, LOXL4, SESN1, SLC25A42, DCTN3, ESF1, DAO, NDUFS7, MED4, CITED2, LURAP1L, ASXL2, GSN, LETMD1, HS1BP3, GANAB, AKAP9,
SYNGR4, HMGA2, NTHL1, PXN, HRH4, ZNF185, KCNH1, ZNF627, SLC25A11, ZNF557, MS4A7, PRMT6, PTGDR, LACTB2, PLTP, KANK2, URGCP-MRPS24, SRSF6, NAB2, MED9, ALDH5A1, TMED3, SSR1, EMC1, DUSP11,
EIF2B1, REPS1, ELN, ZNF584, TMEM65, GPCPD1, PRDX3, CTXN1, H2AX, INPP4A, TRAV3, SCD5, CRTC1, CUL1, SFPQ, UTP25, RIOK3, TRIM38, ZNF302, SLC16A10, SPRY2, COQ2, CAB39L, NELFCD, ZDHHC13,
QPCTL, FUBP3, ZNF177, MED1, TSNAX-DISC1, BAMBI, GAL3ST4, ZNF22, VIPAS39, ARPC4-TTLL3, CIZ1, TCN1, MEST, COX20, ERCC2, DCAF13, TDP1, FHIP1B, CYBRD1, OTUB1, AK2, SPDYC, CYSLTR2, ABCF3, TENM4,
ZNF570, SCN11A, ZC3H18, CDC20B, PGM1, DIABLO, GRN, NEK11, DLAT, LOXHD1, TNS1, BRWD3, CCDC159, EIPR1, PRLR, COX6B1, CAND1, GRPEL1, SRD5A3, SLFN14, MAP2K3, YIF1B, EPOR, ASIC1, SLC30A1,
TRMT2B, RNASEH1, ZNF843, WDR82, FKBP8, MRPL9, P2RY10, MTHFS, PKN2, NRBF2, RIPK2, EIF4G1, KIF18B, COPS7A, BTBD8, MYCBP2, TENT2, NDUFB4, KIRREL2, CYB5R5, SLC22A31, GNG5, PSME3IP1, GIT1, SSB,
BEST2, APAF1, PES1, PRKRA, EFNB1, MAP3K7, SYNCRIP, GAK, KCTD16, MRPS26, YIPF2, PNPLA8, ZNF169, PRKAB2, UBE2D3, PRORP, CENPS, FASTKD3, RPIA, SNRNP48, CCR7, HOXA5, IL27, NPHP1, SLC4A11,
C1RL, FAM91A1, ARL1, PLBD2, RAB24, GUSB, TMEM187, TANK, ADAM10, THSD1, FAM216A, PEBP1, PFAS, STK16, AKAP8, HSPA14, BPI, TARS2, CHFR, TTC17, C5AR2, RNASE2, GGCX, TNRC6B, MALT1,
ERC1, OR51D1, MINDY3, PRDM15, HIGD2A, CCDC142, VWA1, SLC39A3, ZNF366, SREK1IP1, IL4R, RPS24, EFNB2, PROC, SELENOF, GORASP2, MTRFR, PFDN4, DCTN2, RPS27L, CLASP1, UQCRH, ABHD4, UBR4, HACD1,
TMEM120B, TMEM80, IMMP1L, RPS7, THOC1, PPRC1, KMT5C, CRELD1, IGLL1, MAF1, USP12, MBIP, TMEM253, TBC1D8, MRPL32, LRP6, CYP26A1, RAB8B, DRC9, ULK1, EID2, ARHGAP40, LRRC37B, TBX21, TTC32,
POFUT1, DTWD2, ACLY, TNFAIP6, HMGB2, ENOPH1, RDH11, BKGD, ZMYM3, HSBP1, CS, MNMIP1, BRD4, DGAT1, SFT2D1, ECHDC2, KCTD12, PDXP, ACER3, CFP, C1orf53, DNAI4, CLHC1, TMEM245, CLPB,
MTMR4, PBX3, BMP2, BCAS2, KIN, ASPNAT, NUP107, TMEM106A, PRR13, ID2, PKIG, CEP131, GTF3A, NCBP2, TEPSIN, TRAIP, CCNB1IP1, TNPO3, EDEM2, THOC6, RBM25, TCOF1, DYNLL1, PEDS1, SYT11,
SLC17A5, SLC7A11, TRAPPC6A, VIT, DHX35, PRKAA1, ACTR3B, HOMER2, LUC7L, FAM43B, GALNT7, LY96, NUF2, TRPV2, MED20, DIPK1B, CYP2E1, NDUFAF3, WWP2, SSR2, TMCC1, SNX27, GTPBP1, C3AR1, STAM2,
ETV7, B9D1, NARF, ZNF396, XRCC3, C2orf76, DCT, CTSF, CRYGN, ZNF70, PCF11, SERPINB1, NSA2, CRLS1, PARP8, TULP2, NMNAT1, COMMD3, GIN1, CBLB, CFAP221, NLRC4, OAS1, C16orf86, C11orf86,
SLC45A4, LANCL2, MIER1, PCDHB11, RNF24, IL6, ENGASE, MCM5, IP6K1, GPRIN1, HTD2, TUFT1, ZNF488, OGFOD2, AP5Z1, HSPBAP1, UQCC6, FLT3LG, TTL, CPEB4, MGST2, H1-10, CCDC15, VPS26C, BPIFB4,
SELENOO, OR56A4, EIF6, ASS1, TBC1D7, CRYBB1, CHIC2, NRROS, AGAP3, GATAD1, ZSCAN16, ALG11, TFAM, CCDC88C, PCNX2, SSX2IP, MCOLN1, GPR87, SLBP, HSP90B1, C1orf21, IFT70A, MRPL54, EAF1, SRI,
ZPR1, RPA3, E2F3, AKAP3, ZNF48, MAGOHB, C11orf24, TMEM258, ZNF503, MED11, ZKSCAN8, EGFL7, ZFP69B, INIP, ZBTB49, LRCH3, AFF1, DENND6B, ATG14, UBE2O, SCRN2, ZFPM1, TRAFD1, ATP8B3, C19orf47,
PABIR1, CLTCL1, CEACAM5, VTI1B, DNAJC30, NIPAL3, MRPS11, FOXN2, SLC75A1, DNM3, BLOC1S2, C3orf18, PPP6C, ARMC5, FBXO42, SUGT1, TCTN1, ALG9, HARS1, TAF7, BIN3, TRGJP2, FAM9C, TBC1D22A, BTN3A1,
KANSL1L, FEM1C, GK5, PRRC1, TRIM56, MMP15, ATRN, UEVLD, UBQLN1, SH3BP5, PHAF1, NDUFB7, ANTXR1, FPGT, PEDS1-UBE2V1, MSMP, TNFRSF1A, ATR, APC2, SNAP23, UCK1, GCDH, ESYT2, TBXAS1, CCDC83,
FCN1, ESYT3, CALHM2, ZNF484, APIP, GID8, DIMT1, DIRAS1, DYNLT1, PTRHD1, ASNSD1, ZNF770, TIMM13, ACRBP, CUEDC2, ZCWPW1, PDLIM5, SESN2, ZNF296, FBXO22, NECAP2, APOBEC1, EPB41, TUBGCP6, CUL2,
CACYBP, KDM8, GLRX, CANT1, DYNC2H1, KREMEN2, IL17RC, PCM1, CKAP2, ABRAXAS2, JAZF1, ZNF461, LDB3, TMEM230, MPDU1, CFAP68, TEX14, HTATIP2, EHBP1L1, MGAT2, F11R, PPA2, SH3GL1, LIN28A, PSTK,
CHPF2, PEMT, DOCK11, ALKBH2, GLIPR1, BCL2L13, DCTN6, DTNB, RSF1, OPRL1, EIF3K, ZNF443, AIP, MIR1915HG, TMEM161A, FZD9, ADSS2, ENDOD1, SCAF1, OFD1, PISD, BYSL, GRIK4, BRDT, RPS20,
VPS13D, SRRM5, CEBPD, EPM2AIP1, OPTN, HSF2, KIF17, BORCS6, SARS1, DUSP13B, DHX57, FBXO32, RBCK1, CLEC4E, ZNF425, RRP36, ZNF774, CD33, ELP4, WEE1, TK2, ZFP69, PRPF3, IFRD1, ZNF30,
VPS9D1, RNF20, DCUN1D2, GDF11, CTSC, RAB27B, KAT8, CDC42, SLC18A2, GGH, MRPS25, RNF19A, TEKTIP1, COX5B, VSIR, BRMS1, DYNC1I2, SCAMP4, LRRC59, SLC48A1, ARHGAP30, SRSF7, PABPC1L, POGLUT2, TRIM37,
FANCC, HECW2, OCSTAMP, H2AP, MYO18B, PXDC1, RBM15B, TRABD2B, GIGYF1, CHKB-CPT1B, DNAJB4, ZMYND12, UBE4A, DAND5, ECHDC1, SLC60A2, FANCA, UROC1, USH1G, HK2, RPS25, SIGLEC5, TOR1AIP1, KIAA0753, IL1R1,
SIRPG, CNOT4, CUX1, PLXNA3, DBNL, ABHD15, PCID2, AP3S1, PJA2, MDP1, SIRT3, SLC22A11, CITED1, NAGA, TBC1D13, VIRMA, TOPORS, ZNF354C, ITM2B, CCDC24, FBXO41, IRF2BP1, CFAP210, ATP6V0C, PDCD2L,
LYL1, SLC9A6, PHF6, FLCN, HECW1, DQX1, ZNF808, BCL6B, PSMD4, S1PR2, C20orf144, BCKDHA, RECQL5, SLC30A9, MPLKIP, BATF3, ARSK, ALG14, RPS6KA1, CFAP77, VPS16, ARIH2, TCF7, YY1, FBH1,
PTDSS2, ZMAT5, MARCHF3, NFKBIB, CHAC1, UQCC4, MSANTD4, PAAT, SNRPE, ARAF, SUPT7L, UPK2, ZNF839, PUS3, ARHGEF37, NUDC, EFTUD2, C8orf82, INAVA, GRHPR, RAD23B, TYW5, RBM26, SAT2, OTUD1,
SF3B3, ZNF417, ERGIC3, NUP58, DUSP6, SYDE2, CD2AP, RPL7A, PEX11B, EME2, MTHFD1L, TLR10, ARF4, MRPS17, CLOCK, PRSS57, IPPK, ZNF7, UBXN6, PDE3B, USP35, OGFRL1, RNF215, KATNBL1, ST7,
NCLN, GOLGA5, EIF2AK3, GEMIN8, ZNF79, ELL, HCAR2, NLGN1, POLB, PSTPIP1, PAXIP1, CD274, SLC15A4, OSTC, CHI3L2, NSUN5, FIG4, CD2BP2, STK36, MAP3K21, FNBP1, COL6A1, ZNF629, VPS8, IRX5,
LPP, TXNL4A, RPL27, USP37, OXCT1, MKNK2, SLC50A1, ZNF511-PRAP1, ITIH4, POLR2B, MEGF8, RPSA, FBXO45, DPM3, SACK1E, DDI2, FCGR2A, PPM1J, MTCL2, TRAPPC2, EXOSC1, DOCK10, NDUFS1, SOCS1, ERCC4,
NOL7, SMG9, ZCCHC7, ZNF543, LINC03043, POLD1, TCHHL1, PDE7B, FOXS1, LPAR6, DNMT3B, LRRC45, TBX15, SIRT5, CFH, PACS2, SLC16A13, PLEKHH3, H2BC11, GRM8, PIK3R1, RSPH1, GFPT1, EWSR1, PRDM8,
MGMT, DNAJC16, BMF, WFDC3, E2F7, PPP2R5A, CYC1, PCSK1, LRRK2, SENP1, CNOT9, CARD19, PLEKHG2, MARK2, LIMD2, AKR1B1, GATA3, NDST2, PHF13, SLC25A12, GIMAP8, RIMS3, METTL16, PGGHG, BLOC1S6,
IQCC, PLEKHJ1, FBXO6, PDZD8, RALGAPA1, PER1, COXFA4L2, LEPROT, SPINDOC, HDGFL2, ADIRF, GRK2, ACVRL1, PINX1, CNN1, ACTN3, HEXB, NOSIP, BBS12, TBCE, RWDD4, PPP3CC, BUB3, EIF2AK1, ZNF264,
COA8, PCDH9, TRAPPC10, SMC2, PSME2, PSMB4, FHIP2A, SCRT1, PHYHIP, ABI2, ZNF789, TASP1, ITPA, SNRPF, PHF21A, ZBTB7B, ARHGAP31, ARL2-SNX15, TSPAN32, UBA7, TKTL1, EIF3M, NUDT16, ZNF439, CLN3,
PITRM1, SNRNP200, ZKSCAN2, LHFPL5, PDXK, ZNF250, DMC1, PRAM1, RTEL1-TNFRSF6B, MYC, EDEM3, SMIM15, ZNF41, C1orf74, MAFK, TERF2IP, TAFAZZIN, PIP5K1C, G0S2, CREB3, CSF2RB, CFAP20, ANP32E, EFHC2, BHLHA9,
CCDC107, TBC1D5, DUT, DTD2, LRRC24, ZNF268, TIMP2, SYNJ1, MED23, SLC26A6, CUX2, PHKA1, CD151, MTG1, FBXL18, CNTROB, PCSK4, ATG4C, COA4, ATXN7, ZDHHC14, IQCB1, CXXC5, RBFA, PRR14L,
ZDHHC12, ZNF619, SERGEF, VSIG10, CD69, TENT5B, APOC2, ATP2C1, RAB9A, GTSF1, NEIL2, SCFD1, SSH2, RPL37A, PPP4R2, ZNF654, PPP1CB, ATOSB, RAB11B, CHD6, POLR3C, RAC3, S100PBP, UQCC2, VAV2,
TLCD4-RWDD3, CRABP2, RPS5, GOLGA4, STK32B, QPRT, CARMIL3, MMP17, GALNT18, CASP2, ZC3H11D, MIS18BP1, METTL4, GTF2I, CHURC1-FNTB, LRRC8D, RPS6KC1, DNAAF10, HSD17B2, AREL1, STXBP3, NDUFA1, HLF, CDC42BPG, IFT27,
NCDN, MAP3K12, NIFK, ZMPSTE24, YWHAB, THYN1, NTMT1, LAMTOR4, ANKLE1, NUP155, SEC62, CD300LG, CDKL3, NUP54, TMEM238, HSD3B7, EME1, YRDC, CINP, SLC71A1, DHPS, ZNHIT6, MORN3, ITPKA, GPHN,
LDLR, TTF1, ASCC1, GPX1, ARFGAP1, COQ10A, RPS16, API5, ASAP2, EGR3, FIS1, FKBP3, A4GALT, LBHD1, H2AC11, XRCC4, SNRNP40, CSNK1G1, CHML, CLTC, LUC7L3, HDDC3, PPP1R35, HOXA4, NEURL1B,
MCM8, MPND, RFC2, RRM2, NOL9, ZNF219, RIN3, TPMT, MMP7, ADO, BCO2, MINDY1, PEX39, BNIP1, DENND4A, DPEP2, TAF10, GALK2, MAN2B2, MBD5, SNX8, RNF38, ADCY3, BCL2L1, CDK19,
LGALS1, THAP1, AR, SLC27A4, RPL35A, EIF3J, MORN2, SETBP1, ANTXR2, ASAP3, SSNA1, DNAJC2, NOXO1, CIT, NIN, HCFC1, KXD1, ZBTB17, BCL2L2, NUP188, RPL39, HNRNPA3, SH3GLB2, MIF4GD, MPC1,
KANK3, NPM2, ZNF609, MPHOSPH6, CCS, THOP1, CASP8, SNAPC4, ADGRA1, FGF18, PPFIA3, NUFIP2, MLLT10, BSG, TMEM115, YIPF4, RPL9, TRIM71, FOXN4, SHKBP1, ASPHD1, PSMB10, FBXL3, TMOD3, ZNF141,
CCDC121, ATP1B2, ZNF706, THOC2, HACL1, PTGER4, SKIC3, CNPY4, MAP2K1, ZNF740, HTR7, XRN1, SSR3, PLXNB2, MBNL3, GCAT, ARF3, CCDC85C, IFITM10, FBXO7, KIF2C, RAB1B, STAMBP, CA5B, USP40,
PPM1B, NFKBIZ, TMEM275, CTNNBIP1, SNRNP70, KCNJ12, MAPK11, UQCR11, SPOPL, RAB22A, NFE2L2, ATN1, ASB7, GPAA1, ITGA5, TRAJ3, EIF2D, TLCD3B, ANKRD6, KIF11, RPS27, GMEB2, WBP1, MORF4L1, CCT3,
ITPRIP, EVA1B, SEZ6L2, ZC4H2, KIFBP, ZP3, ETAA1, FLRT2, HOXC9, GPX4, TMED10, DAGLB, AP5S1, SOX18, MAP3K11, KAZALD1, DNM1, ETFA, HSPBP1, TMEM9, MRPS12, TRAJ4, MBLAC1, POLR2E, RALGPS1,
ISLR, TRIB1, KDM2A, PIH1D2, UCK2, DNAAF19, PARP9, INTS10, SERPINB8, CDCA7L, NNT, GALNT12, KCND1, JMJD6, LINC02961, FEM1A, CYB5R2, TCFL5, XPOT, TUBE1, CCDC28A-AS1, CDK12, EFEMP2, HDHD2, CHAC2,
PFKFB1, FAM133B, COPB1, ITGAX, SLC25A43, GSTP1, SLC9A5, PDE4A, ERI3, GNPDA1, UBE3B, YBEY, CLIP2, CTDSP2, ADGRE3, RPL22L1, SSH3, BACE1, CLYBL, ATP5F1B, DNAJC11, KIF1B, AMD1, TMEM53, VPS35L,
MATCAP2, GSTA3, MINDY2, SLC25A25, ADGRB1, TSSK3, COX7B, ZSWIM7, LAGE3, IKZF5, CENPL, RCBTB1, TRAJ7, RTRAF, DUSP18, RER1, ZMAT3, DCLRE1C, NOTCH1, YARS2, GPATCH8, RETN, ASB4, GPR162, KIF18A,
UCHL5, HMG20B, ECE1, MLLT11, KLHL21, CD53, RAB3A, EFHC1, RYBP, FUCA1, HACL2, SLC27A2, SENP3-EIF4A1, TAB1, OXNAD1, PLPP1, SNX21, PRDX5, LSM5, CLINT1, KRT79, FCF1, MYO7A, TEN1, RAB33B,
TCN2, PHF20L1, SLC25A38, RANGAP1, MLLT1, TYMS, DBNDD1, KLLN, METTL2A, IL6ST, LAPTM4A, LOC730098, PARP15, BTBD19, YES1, SAR1A, DZIP1L, GSX1, SYT7, TAF8, SPSB2, CHTF18, LDAF1, TNRC18, SH2D2A,
DNAJC3, RBM3, TSEN54, LYSMD4, NUDT3, SFRP5, S1PR3, EIF2B4, CES2, OLIG1, PSMB1, SH3RF3, ZNF608, CYP4B1, FIBCD1, ARFGEF1, DSTYK, ANKRD10, SEMA4G, DLD, ORMDL3, SP4, CDC37L1, LGALS12, ZNF491,
TSPAN2, TM9SF3, NOD1, TCHP, RELB, ANKRD40, SPACA5, TIMM21, SAMD10, ANGPTL2, GYPC, NUTF2, MDFI, GDF15, DNAJB14, EZH1, FKBP4, GPR108, TEX261, SP7, ZNF236, PANK3, MISP3, JPT2, TEF,
MMP23B, PRR12, VCL, EEA1, ANO10, SNX29, PHTF1, RNF7, MYO15B, SLC22A23, ADISSP, MRPS14, SPEF1, RTN2, PLXNB3, ZFP82, SRSF3, EFHD2, KCTD5, BLM, TAF1B, CPNE1, ANKRD54, DYNC1H1, GADD45A,
MCRIP1, ACTL7B, MELK, ASNS, CHCHD4, RAB19, VPS13B, TIMM8B, RCBTB2, FZD4, YPEL5, DISP3, SLCO3A1, TM4SF19, CHMP2A, DICER1, C6orf62, ITGAE, GALNT4, PDSS1, FEM1B, BIRC6, KCNIP1, POLR1A, DOK1,
STT3B, DOCK7, RIMOC1, LRRC70, ARRDC4, APMAP, GPR137B, MASTL, REPIN1, SLITRK5, CDK2, RNF13, APH1A, ZNF354A, TSPAN9, LRRC1, TARDBP, TIMELESS, PRSS35, GALNS, SPATA17, UBL4A, CD44, YJEFN3, HOXB2,
PIBF1, ARL6IP1, ACBD4, GDPGP1, LRTM1, AK8, SLC14A1, SGSM1, WDR90, EPS8, PPP2R1A, BMP8B, LRRC14, PDCD2, ROPN1L, NAT10, ALYREF, ESPNL, CMC1, DDX41, SAMHD1, SLC2A6, ZNF316, LYZ, SNCG,
SEL1L, ATP6V1H, EPDR1, XPNPEP3, MOB3C, PAGR1, MZT2B, FAM124A, ATG12, TMEM234, SLC35A2, RTTN, BCL10, TARS1, ZNF620, EPC2, KPNA2, NDUFS5, DCDC2, ATP13A1, ANKRD2, MST1, SUGP2, TMCO2, CCDC116,
YWHAQ, N4BP2L1, H2BC3, SLC29A3, CD180, PSMA4, SNAPC2, SRCAP, FCGRT, STX11, MFN1, TSLIG3B, MCAM, MEF2A, EIF2S3, VPS39, CSF3R, PDIA3, NUDT2, ASPH, PEPD, LINC03040, ZFP90, NAXD, FBXW7,
YAE1, CAPG, ABHD14A-ACY1, DHX34, RNF216, KIAA0319L, ACADSB, ALAS1, SUCLA2, NASP, ARMCX4, TDG, PTPN23, MFAP1, MRI1, CDC7, AKR7A2, CCDC117, EMC9, SLC16A6, REXO2, CENPW, GHDC, PGLS, ATP5MF-PTCD1,
NEGR1, PSAT1, PABPC4, GPKOW, ZBTB45, HOXD8, TGFBRAP1, RAMAC, FBXO10, ARHGEF17, NIF3L1, ST3GAL4, FBXO31, TTC12, PCNA, RIC8B, CDKN2A, WDR37, FAAP20, SLC39A4, CEP95, GLMP, PTPN6, RBMS2, NPRL2
